Gene list: YWHAB
Organism: Homo sapiens
Source: Harmonizome dataset Hub Proteins Protein-Protein Interactions
Set type: hub protein
Association: protein-hub protein associations from aggregated protein-protein interaction data
Measurement: association by data aggregation
tyrosine 3-monooxygenase/tryptophan 5-monooxygenase activation protein, beta. This gene encodes a protein belonging to the 14-3-3 family of proteins, members of which mediate signal transduction by binding to phosphoserine-containing proteins. This highly conserved protein family is found in both plants and mammals. The encoded protein has been shown to interact with RAF1 and CDC25 phosphatases, suggesting that it may play a role in linking mitogenic signaling and the cell cycle machinery. Two transcript variants, which encode the same protein, have been identified for this gene. [provided by RefSeq, Jul 2008] (NCBI Entrez Gene Database, 7529)
Link: http://www.ncbi.nlm.nih.gov/gene/7529

Genes (778):
WASF1, EEF1G, SFXN1, CSPG5, DDX3X, HAPLN1, NUMBL, GDAP1L1, EEF1B2, PRRT1, SEPTIN6, CAPZB, PARD6B, RYR2, IGF1R, PDE2A, CNKSR2, ATP6V0D1, NACA, SAP18, HADHA, ABCB8, RPN1, INSR, HCN2,
EPB41L2, HSPA8, CNTFR, RGS3, SNAP25, GNAS, YWHAG, PFKM, CCNY, PLPPR4, L1CAM, CDK14, ATP5F1B, PALS2, PRKCB, SLC25A3, DPYSL4, PTPRD, CASKIN1, SEPTIN9, PPP1CC, STOML2, AP3D1, EXOC4, SLC25A4,
ITPR1, USP8, ADAM23, IARS2, NLGN3, PAK4, ALDOA, DCTN2, SRC, YWHAE, FRYL, CNTN2, SRPK1, SGIP1, EPS15L1, TMOD2, CNNM1, ATP2B1, BIN1, CWC22, MARK3, NLGN2, PRKCD, MTX2, SYT7,
ITSN1, ACTB, CHCHD6, TTC7B, PRUNE2, PLXNA1, OPCML, LETM1, GOSR1, ATP6V1A, CKAP4, PRKCG, FLOT1, RASGRF1, ATP2A2, EHD3, RAI14, SLC4A7, MTARC2, ATP6V1C1, TH, RAB3A, MAPK7, TPM1, DCTN4,
DPM1, CYC1, ABI1, VCP, SLC17A7, PRNP, BSN, NDUFV2, CCT7, HSPD1, CCT2, DNAJA2, AKAP13, PFKL, GPRIN1, NDUFS1, EEF1A1, MCCC1, ABL1, GABRA1, MARK4, PABPC1, EPB41L3, GNB5, NCKAP1,
TNFAIP3, RAF1, KEL, STK38, SYNGR1, PRKCA, RALGPS2, ACTR1A, MAP1A, LRPPRC, RNPS1, PEX5L, HSPA5, EXOC7, DLG3, WEE1, ATP6V0A1, DPYSL2, DYNC1I2, PALM, DLG4, RPS3, CLU, CRTC2, DHX15,
DYNC1I1, PURB, MTMR14, MAP1B, ACTN2, PDE10A, ADAM22, CDC25B, TSC2, ATP6V1E1, AGRN, MAP2, RAPGEF4, EXOC2, FLOT2, MPRIP, NCDN, ADGRL3, MRAS, ARPC1A, SLC4A3, DHRS4, LBR, RPS8, GABBR2,
UQCRC1, AP2A2, RPN2, RALA, GAP43, SLC25A5, BAD, VAPB, KCNK3, DBN1, MAOA, FOXK1, CTPS1, TCP1, BCAN, IRS2, ARRB1, SEPTIN2, INA, CACNA1B, CSNK1E, VPS41, ALDH1A1, NDUFA10, PDHB,
ACTR3, SAMSN1, ASTN2, AGPAT5, SLC12A5, WDR7, CDC25C, ROCK2, RACGAP1, IDH3A, SEPTIN3, PCCA, PRPF6, DOCK7, PYGB, ATP5F1A, IMMT, UBC, STK38L, EMD, DLD, GPHN, PPP1R9B, RPL5, ZFP36,
NF1, OGDH, TLK2, MAP3K3, ATP2B4, ERC1, TJP1, ALS2, CAMK2B, SYNJ1, AP2A1, SLC25A12, GABARAPL1, SLC8A3, SNRNP200, ACO2, GNAZ, NDUFS2, MYO6, PTPN3, GRIN2A, GRIA1, SH3BP5L, HECTD1, MTX1,
MYH14, ACACA, PLEC, KLC1, CCT4, DNAJA1, THY1, NEGR1, ARHGAP39, CTNNA2, HSPA9, SLC8A1, CAST, AP5Z1, MAP3K2, SLC25A13, DAPK1, NFASC, TKT, GRK2, SYCP1, CTNND1, TNR, AKT2, SLC25A22,
UNC13A, AMPH, RPH3A, CNP, CIT, REM1, PLPP3, VTI1B, SCN2A, PIK3R2, ITFG1, SLC4A10, CHCHD3, VPS33A, TAOK1, ATP6V1H, ATP5F1C, CRMP1, EPB41, PLXNA2, SRCIN1, ETFDH, DPP6, COPB2, FRMD6,
PRKAR2B, MST1R, BCR, CGN, ATP2B2, MYC, DLG1, SNAP91, SNCA, CDC42BPB, DBT, DPYSL5, SLC1A2, TJP2, COPA, NEDD4, KLC2, CDK11B, GLUD1, PDE3B, NBEA, BRAF, KCNA2, ENO1, STXBP1,
NEFM, DNAJC6, MARK2, ACSBG1, BID, SLC9A1, CAMK2A, MT-CO2, LIME1, EFTUD2, HDAC5, NCKIPSD, CLASP2, GRIN2B, HOMER1, ABCD3, PIK3R4, MACF1, DCLK1, EFR3A, KCNAB2, GAPDH, KLC4, SLC25A1, OLFM1,
RIMS1, LSAMP, PGRMC1, PHB2, ISCU, CLTC, CLIP1, OMG, SRSF3, ACLY, ANK2, WDR77, SEPTIN8, VPS16, HSPH1, ADAM11, AAK1, ADD3, ASTN1, LASP1, PPP3CA, RPS3A, TPI1, NRGN, HSP90AB1,
RMDN3, UQCRC2, SND1, EHMT2, RMC1, GEM, RPS27A, MYH9, CDK5RAP3, SFXN3, PRKCZ, KIF2A, VPS45, SH3BP4, TRIM3, RGS7, FASN, NAPB, TTYH1, VDAC3, CACNA1A, SUCLG1, TRIM32, MOG, MAPRE2,
GNAI2, SAMD4B, PFKP, RPL14, INPP4A, NDUFA9, SRSF10, GRIA3, BSG, PCLO, SUCLA2, DCTN1, HSPA1B, ACAT1, EXOC3, ACSL6, RADIL, CBL, AIFM1, ATP6V1B2, CLIP2, PTPRF, BDH1, MYH10, ADD2,
PIK3CA, KTN1, SEPTIN11, CRNKL1, HNRNPM, KALRN, TSC1, PRKDC, IKBKB, GAPVD1, CACNA2D2, ARMC10, TJAP1, BASP1, RIN1, MAPK14, MYO1B, PHB1, SLC25A11, GLS2, HSP90B1, FER, SEPTIN7, YWHAB, PRMT5,
PRPS1, MOGS, CS, HIP1R, SLC4A4, CLMN, IL7R, PICALM, C1QBP, ARRB2, BRINP1, SLC2A4, GAD1, PSMA4, CACNA1C, STX7, MDH2, CDC25A, LIN7B, PGAM5, IQSEC2, DLST, SHANK2, PYCR1, RPLP0,
ACTN1, SON, PI4KA, SRRM2, KRT6A, ACIN1, PI4KB, CAMKV, MPP3, ARHGEF2, FOS, FYN, MECR, PSMD1, CAPZA2, SYNGR3, DNAJB6, STRIP2, NCAM2, SYT1, DOCK4, TPD52L1, LRRC7, YWHAQ, KRT18,
CCT5, GRM3, CASK, ARHGEF7, NIPSNAP1, VDAC2, SFXN5, AGAP2, EMC2, MAP6, EPB41L1, PRKG2, CLTB, AFDN, IDH3B, NPTN, DLAT, DNM1, EDC3, DHRS7B, DFFA, RPS4X, DYRK1A, VCAN, EPN2,
EXOC6B, LARP1, PC, CSNK2A1, WDR20, SYN1, LDHB, AP2M1, DTNA, GRIA2, PPP2R1A, MYH11, RPL7, VDAC1, TPM3, RAB8A, AP1B1, NEFL, GJA1, SPTBN1, GRM1, HDAC1, RPL8, ORC1, LIN7A,
LRP1, SEPTIN4, YWHAH, S1PR1, KIF5B, MAP2K1, SHANK3, CACNA1E, ING1, GSN, PRKCE, NRXN3, GLUL, SBF2, GRM5, SEPTIN5, DAAM1, GRIN1, MAPK8, SLC8A2, KIF1C, ITGB4, PRKACB, DENND4A, DDX5,
TESK1, GUCY1A2, HSD17B12, PTPRS, KIAA0930, RTN1, SSR1, MAPT, RPS2, SYNJ2, TESK2, NTM, EXOC5, MAP3K5, GNAQ, USP43, ATP6V1D, RANBP9, RPL7A, CSNK1A1, RIOK1, MAG, ENDOG, KRT5, MAP3K6,
ADD1, GPI, KCNQ2, UCP2, NCAN, NAPA, PPP1CB, MPP2, CRTAC1, CTNND2, AGK, ATF7IP, DECR1, MTCH2, SV2A, NDUFS3, TENM4, RPL4, CDH2, RPS6KA1, EEF1A2, CACNB3, CACNA2D3, DYNC1H1, CACNA2D1,
AP2B1, DIRAS2, COPS3, SYN2, MTDH, KCNK15, RABGEF1, KIF20B, CYFIP2, HDLBP, PTPRZ1, ALDOC, MYO1D, TUBA1A, CNTN1, TOMM70, MAPK13, EMC1, STUB1, STX12, ANK3, ATP1B1, FMNL1, NEO1, OTUD7B,
AP3M2, MCU, PURA, CLTA, NLGN1, MOB4, GNAO1, CTNNB1, PPFIA3, NAPG, GPM6A, ALDH1L1, RAB12, HDAC4, EXOC8, HK1, USP32, FIBP, CDKN1B, PIGK, PSMD14, PDHA1, VPS26A, PPFIBP1, ATP1A4,
ATP2B3, ACTR2, SCFD1, PDIA6, EIF3D, FMNL3, LSR, CNTNAP1, VAPA, STX1A, KCNK9, RP2, RPS6KA3, IQSEC1, GBF1, IRS1, YWHAZ, ACTN4, GIT1, RPL13, TUBB, SEC23A, GNB2, RPL6, KSR1,
CYFIP1, GABBR1, CANX, RICTOR, CAMK2G, RAB11FIP2, LRRC59, NIPSNAP2, GRM7, HNF1A, LRFN1, ATP1A1, KIF23, IDH2, MAP3K21, RAB5A, MINK1, EEF2, MDM4, SBF1, KIDINS220, SYP, UCP3, MLXIP, ATAD3A,
MTCH1, OSBPL3, SLC30A3, FOXO3, EIF4B, HADHB, PSMD8, IDH3G, ITGB1, ABLIM1, APP, PPP1CA, LGI1, DNAJC11, KIAA1549, MYCBP2, FES, PDCL2, ATP1A3, LYST, H2AX, GPR158, VPS35, OPA1, TBK1,
MICALL1, PARD3, HSPA1A, LANCL2, HSPA12A, IGSF21, PLP1, SYNPO, PIP5K1C, PPP2CA, NSF, MYO18A, GPD2, CCT8, GDAP1, NCAM1, RHOT1, BAIAP2, DDX1, STXBP5L, CCT6A, RPL10A, MYO5A, ADGRL1, BCL2L11,
DLG2, CCT3, DDOST
